# ESREBOXETINE

Organism: Homo sapiens
Source: Probes & Drugs

Targets (10):
- CYP2C9 (cytochrome P450 family 2 subfamily C member 9): biochemical pActivity 4.5
- KDM4E (lysine demethylase 4E): biochemical pActivity 4.4
- SLC6A2 (solute carrier family 6 member 2): biochemical pActivity 8.51
- SLC6A4 (solute carrier family 6 member 4): biochemical pActivity 5.28; cellular pActivity 5.84
- CYP2D6 (cytochrome P450 family 2 subfamily D member 6 (gene/pseudogene)): biochemical pActivity 4.7
- KMT2A (lysine methyltransferase 2A): biochemical pActivity 4.5
- SLC6A3 (solute carrier family 6 member 3): cellular pActivity 4.7
- MEN1 (menin 1): biochemical pActivity 4.5
- ALDH1A1 (aldehyde dehydrogenase 1 family member A1): biochemical pActivity 4.75
- CYP3A4 (cytochrome P450 family 3 subfamily A member 4): biochemical pActivity 5.0
